Gene set: CMLT1
Species: Homo sapiens
Database: Harmonizome dataset CCLE Cell Line Gene Mutation Profiles
Description: disease: leukemia, T cell (Cell Line Ontology, CLO_0002527)
Set type: cell line
Association: gene-cell line associations by mutation of gene in cell line
Measurement: gene mutation by hybrid capture sequencing

Genes (229):
GUCY2C, RANBP17, SLC6A8, KAT6B, MAP2K6, PIK3CG, HCK, IKBKE, CBFB, TYK2, ADAM28, ELAVL1, SMC2, HEPH, RPS6KA3, CYP3A4, LRP1, ESR1, GRIA3, CHD8, MAMDC4, FYN, IGF1R, PRDM16, TGFB2,
STAT5A, RGL4, KLK7, NOTCH3, RIPK1, ADAM29, TLN1, TEC, CHD9, FANCA, AAK1, MAP3K14, SETDB1, CLTCL1, PAX3, STK31, HSP90B1, PCDH15, STAC2, HDAC1, EGF, ALPK1, KMT2A, NCOA2, CDK11B,
CTBP1, SBK2, MLKL, CARS1, LRP2, SRPK2, DST, ILK, MRTFA, ASPH, BCL3, ADGRG4, PRKDC, PRKACB, CAMKV, MAP2K1, KSR1, WNK3, CASK, RPL22, PRKCZ, HERC2, WLS, ITPR2, GRIN2B,
ERCC5, BCL6, PAX5, HIF1A, PRKAA2, EPHA6, RALA, PLK3, FBN2, TTN, NPAT, FBN1, NIM1K, MKRN3, NBN, BIRC5, NEK6, CCNT1, BAX, MCM3AP, ROBO1, TRPS1, MYCN, MARK4, TLR3,
TNFRSF8, AKAP12, CASP8, MAPK11, HMMR, TP53BP1, ALS2, ERCC6, HBD, SLC22A3, RIMS2, PTEN, SACS, FLNA, MAST4, NR1H2, STK25, CARD10, NLRP3, NPR1, NEK3, XPO4, LRRC7, RGL2, RPS6KL1,
CHRNA5, GUCY2F, TOX3, KDM5A, NACA, MYLK, CTDSPL, BIRC6, RPGRIP1, SMG1, DYRK4, ADARB2, GRK6, EPS15, DLL4, USP6, ARID1A, TP53, RPS6KA5, ITIH6, STAG3, RECQL4, FBXW7, FN1, FLT1,
FANCI, STARD3, CPAMD8, CASP4, SMURF2, FLNB, TET1, PTPRU, XIAP, FNBP1, PI4KA, TRRAP, TBCK, SPEN, CXCL12, ATR, EPHA4, LATS2, RPTOR, MYB, KMT2C, EXT1, ROCK1, TAOK1, SHC1,
MAML3, NIN, MCL1, VEGFC, NCAM1, EIF2B5, MECOM, DGKG, CDK17, LAMA1, RARB, STK17B, WNK2, HNF1A, CACNA1F, MDM2, SULF1, MYH9, CEP43, CHD1, CREBBP, CTBP2, AXIN2, PRKACA, NTRK1,
IKZF1, COL14A1, LDLR, ABI1, TRIM24, XPA, HMGA2, CTNNB1, MYO3B, ITGAV, KCNH2, FGFR3, DNAH8, PIK3R1, CDC25A, PRKCG, PMS2, PHKG2, AGAP2, ROBO2, RAPGEF2, TNFRSF10B, ADCK5, MAP4K3, HSP90AB1,
SMARCA4, TLK1, TP63, DIP2C
